# tamoxifen pharmacodynamics pathway

Organism: Homo sapiens
Source: Rat Genome Database Pathway Ontology annotations
Evidence codes: EXP inferred from experiment; TAS traceable author statement

The pathway of tamoxifen-target interaction and of the biochemical or physiological responses to drug. In breast cancer cells, tamoxifen binding antagonizes estrogen binding and the subsequent conformational changes necessary for co-activators recruitment. It may also prompt the recruitment of co-repressor. Genetic variations can cause differences in the response of the organism to the drug.

Genes annotated directly (6):
- ESR1 (estrogen receptor 1): EXP from SMPDB; TAS PMID:19629072
- ESR2 (estrogen receptor 2): TAS PMID:19629072
- NCOA3 (nuclear receptor coactivator 3): TAS PMID:16822624
- NCOR1 (nuclear receptor corepressor 1): TAS PMID:16822624
- NCOR2 (nuclear receptor corepressor 2): TAS PMID:16822624
- PHB2 (prohibitin 2): TAS PMID:16822624

Genes annotated directly: EXP from SMPDB (9):
CYP2B6 CYP2D6 CYP3A4 CYP3A5 FMO1 FMO3 SULT1A1 UGT1A10 UGT1A4

Identifier: PW:0000839
Parent terms: is a tamoxifen drug pathway
